GO term: glutamine synthetase activity
Species: Escherichia coli K-12
Database: Gene Ontology annotations
Description: Catalysis of the reaction: ATP + L-glutamate + NH4+ = ADP + H+ + L-glutamine + phosphate.
Identifier: GO:0004356
Synonyms: glutamate-ammonia ligase activity
Parent terms: is a ammonia ligase activity
Aspect: molecular function
Evidence codes: IBA biological aspect of ancestor; IDA direct assay; IEA electronic annotation; ISS sequence or structural similarity

Genes annotated directly (2):
- glnA (glutamine synthetase): enables, IDA PMID:6102984; IEA; ISS; IBA
- puuA (glutamate-putrescine ligase): enables, IEA
